Organism: Homo sapiens
Source: Gene Ontology annotations
Aspect: cellular component
Evidence codes: IDA direct assay; IEA electronic annotation

Genes annotated directly (4):
- CDK11B: part of, IDA PMID:12501247; IDA PMID:38059508; IEA
- CCNL1: part of, IDA PMID:12501247; IDA PMID:38059508; IEA
- CDK11A: part of, IDA PMID:12501247; IDA PMID:38059508; IEA
- CCNL2: part of, IDA PMID:38059508; IEA

GO term: cyclin L-CDK11 complex
A protein complex consisting of cyclin L and cyclin-dependent kinase 11 (CDK11). Cyclins are characterized by periodicity in protein abundance throughout the cell cycle. Cyclin-dependent kinases represent a family of serine/threonine protein kinases that become active upon binding to a cyclin regulatory partner.
Identifier: GO:0180038
Synonyms: Cdk11-Cyclin L complex
Parent terms: is a cyclin-dependent protein kinase holoenzyme complex
